Organism: Homo sapiens
Source: Harmonizome dataset GeneSigDB Published Gene Signatures
Set type: PubMedID
Association: gene-PubMedID associations by PubMedID of publication reporting gene signature
Measurement: association by data aggregation

Genes (88):
- ACADSB (acyl-CoA dehydrogenase short/branched chain)
- AFF3 (ALF transcription elongation factor 3)
- AGR2 (anterior gradient 2, protein disulphide isomerase family member)
- AGR3 (anterior gradient 3, protein disulphide isomerase family member)
- AGTR1 (angiotensin II receptor type 1)
- AKR7A3 (aldo-keto reductase family 7 member A3)
- ALB (albumin)
- AMPH (amphiphysin)
- ASPN (asporin)
- AZGP1 (alpha-2-glycoprotein 1, zinc-binding)
- C1QTNF3 (C1q and TNF related 3)
- C4A (complement C4A (Chido/Rodgers blood group))
- CCDC74B (coiled-coil domain containing 74B)
- CFB (complement factor B)
- CHPT1 (choline phosphotransferase 1)
- CLIC6 (CLIC family member 6)
- CLSTN2 (calsyntenin 2)
- COL14A1 (collagen type XIV alpha 1 chain)
- CXCL14 (C-X-C motif chemokine ligand 14)
- DHRS2 (dehydrogenase/reductase 2)
- DNALI1 (dynein axonemal light intermediate chain 1)
- DUSP4 (dual specificity phosphatase 4)
- ERBB4 (erb-b2 receptor tyrosine kinase 4)
- ESR1 (estrogen receptor 1)
- FBP1 (fructose-bisphosphatase 1)
- FGF18 (fibroblast growth factor 18)
- FLT3 (fms related receptor tyrosine kinase 3)
- FOXA1 (forkhead box A1)
- FST (follistatin)
- GALNT6 (polypeptide N-acetylgalactosaminyltransferase 6)
- GATA3 (GATA binding protein 3)
- GFRA1 (GDNF family receptor alpha 1)
- GRP (gastrin releasing peptide)
- GSTM3 (glutathione S-transferase mu 3)
- HSPA2 (heat shock protein family A (Hsp70) member 2)
- INPP5J (inositol polyphosphate-5-phosphatase J)
- KRT18 (keratin 18)
- LYPD6 (LY6/PLAUR domain containing 6)
- MATN3 (matrilin 3)
- MSX2 (msh homeobox 2)
- MYB (MYB proto-oncogene, transcription factor)
- NAT1 (N-acetyltransferase 1)
- NDP (norrin cystine knot growth factor NDP)
- NOVA1 (NOVA alternative splicing regulator 1)
- NPY1R (neuropeptide Y receptor Y1)
- PCSK6 (proprotein convertase subtilisin/kexin type 6)
- PDZK1 (PDZ domain containing 1)
- PGR (progesterone receptor)
- PHYHD1 (phytanoyl-CoA dioxygenase domain containing 1)
- PIEZO2 (piezo type mechanosensitive ion channel component 2)
- PLAAT5 (phospholipase A and acyltransferase 5)
- PRR15 (proline rich 15)
- PTGER3 (prostaglandin E receptor 3)
- PTHLH (parathyroid hormone like hormone)
- RAB27B (RAB27B, member RAS oncogene family)
- RBM24 (RNA binding motif protein 24)
- REEP6 (receptor accessory protein 6)
- SCGB1D2 (secretoglobin family 1D member 2)
- SCGB2A2 (secretoglobin family 2A member 2)
- SCUBE2 (signal peptide, CUB domain and EGF like domain containing 2)
- SEC14L2 (SEC14 like lipid binding 2)
- SERPINA3 (serpin family A member 3)
- SHISA2 (shisa family member 2)
- SLC1A1 (solute carrier family 1 member 1)
- SLC27A2 (solute carrier family 27 member 2)
- SLC6A4 (solute carrier family 6 member 4)
- SLC7A2 (solute carrier family 7 member 2)
- SLITRK6 (SLIT and NTRK like family member 6)
- SOWAHA (sosondowah ankyrin repeat domain family member A)
- SUSD3 (sushi domain containing 3)
- SYNPO2L (synaptopodin 2 like)
- TBC1D9 (TBC1 domain family member 9)
- TBX3 (T-box transcription factor 3)
- TCIM (transcriptional and immune response regulator)
- TCN1 (transcobalamin 1)
- TFF1 (trefoil factor 1)
- TFF3 (trefoil factor 3)
- TGFB3 (transforming growth factor beta 3)
- THSD4 (thrombospondin type 1 domain containing 4)
- TMC5 (transmembrane channel like 5)
- TPRG1 (tumor protein p63 regulated 1)
- TPSAB1 (tryptase alpha/beta 1)
- TPSG1 (tryptase gamma 1)
- TRH (thyrotropin releasing hormone)
- XBP1 (X-box binding protein 1)
- ZBTB16 (zinc finger and BTB domain containing 16)
- ZG16B (zymogen granule protein 16B)
- ZNF385B (zinc finger protein 385B)

Set: 17205517-Top100GoodPrognosisGenes
Study: PMID:17205517
Link: http://genesigdb.org/genesigdb/signaturedetail.jsp?signatureId=17205517-Top100GoodPrognosisGenes
